Gene set: sarcomas
Species: Homo sapiens
Database: Harmonizome dataset GeneRIF Biological Term Annotations
Set type: biological term
Association: gene-biological term associations from literature-supported statements describing functions of genes
Measurement: association by literature curation

Genes (140):
- ABCC1 (ATP binding cassette subfamily C member 1 (ABCC1 blood group))
- AFAP1L1 (actin filament associated protein 1 like 1)
- AKT1 (AKT serine/threonine kinase 1)
- AKT2 (AKT serine/threonine kinase 2)
- AKT3 (AKT serine/threonine kinase 3)
- ALK (ALK receptor tyrosine kinase)
- APC (APC regulator of Wnt signaling pathway)
- ASPSCR1 (ASPSCR1 tether for SLC2A4, UBX domain containing)
- BCL2 (BCL2 apoptosis regulator)
- CAV1 (caveolin 1)
- CCAR2 (cell cycle and apoptosis regulator 2)
- CCK (cholecystokinin)
- CCND1 (cyclin D1)
- CD24 (CD24 molecule)
- CD40 (CD40 molecule)
- CD44 (CD44 molecule (IN blood group))
- CD82 (CD82 molecule)
- CDH1 (cadherin 1)
- CDKN1A (cyclin dependent kinase inhibitor 1A)
- CHI3L1 (chitinase 3 like 1)
- CIC (capicua transcriptional repressor)
- CLDN1 (claudin 1)
- COL1A1 (collagen type I alpha 1 chain)
- CREB1 (cAMP responsive element binding protein 1)
- CREB3L1 (cAMP responsive element binding protein 3 like 1)
- CREB3L2 (cAMP responsive element binding protein 3 like 2)
- CTAG1B (cancer/testis antigen 1B)
- CTNNB1 (catenin beta 1)
- CTSK (cathepsin K)
- CYP19A1 (cytochrome P450 family 19 subfamily A member 1)
- DHH (desert hedgehog signaling molecule)
- DMD (dystrophin)
- DUX4 (double homeobox 4)
- DUX4L1 (double homeobox 4 like 1 (pseudogene))
- EGFR (epidermal growth factor receptor)
- EGLN1 (egl-9 family hypoxia inducible factor 1)
- EML4 (EMAP like 4)
- ERCC1 (ERCC excision repair 1, endonuclease non-catalytic subunit)
- ERCC5 (ERCC excision repair 5, endonuclease)
- ERG (ETS transcription factor ERG)
- ESR1 (estrogen receptor 1)
- EWSR1 (EWS RNA binding protein 1)
- EZH2 (enhancer of zeste 2 polycomb repressive complex 2 subunit)
- EZHIP (EZH inhibitory protein)
- EZR (ezrin)
- FGF2 (fibroblast growth factor 2)
- FLI1 (Fli-1 proto-oncogene, ETS transcription factor)
- FLT4 (fms related receptor tyrosine kinase 4)
- FOXL1 (forkhead box L1)
- FRZB (frizzled related protein)
- FSCN1 (fascin actin-bundling protein 1)
- FUS (FUS DNA/RNA binding protein)
- FXYD5 (FXYD domain containing ion transport regulator 5)
- FZD10 (frizzled class receptor 10)
- GHRHR (growth hormone releasing hormone receptor)
- GNRHR (gonadotropin releasing hormone receptor)
- GPC3 (glypican 3)
- HBEGF (heparin binding EGF like growth factor)
- HDAC4 (histone deacetylase 4)
- HIF1A (hypoxia inducible factor 1 subunit alpha)
- IDH1 (isocitrate dehydrogenase (NADP(+)) 1)
- IDH2 (isocitrate dehydrogenase (NADP(+)) 2)
- IGF1R (insulin like growth factor 1 receptor)
- IGF2 (insulin like growth factor 2)
- IL10 (interleukin 10)
- IRX2 (iroquois homeobox 2)
- JAK2 (Janus kinase 2)
- JAZF1 (JAZF zinc finger 1)
- KDM1A (lysine demethylase 1A)
- KEAP1 (kelch like ECH associated protein 1)
- KIT (KIT proto-oncogene, receptor tyrosine kinase)
- LYVE1 (lymphatic vessel endothelial hyaluronan receptor 1)
- MAD2L1 (mitotic arrest deficient 2 like 1)
- MAPK1 (mitogen-activated protein kinase 1)
- MBTD1 (mbt domain containing 1)
- MDM2 (MDM2 proto-oncogene)
- MEF2A (myocyte enhancer factor 2A)
- MET (MET proto-oncogene, receptor tyrosine kinase)
- MIF (macrophage migration inhibitory factor)
- MIR17 (microRNA 17)
- MIR182 (microRNA 182)
- MME (membrane metalloendopeptidase)
- MMP9 (matrix metallopeptidase 9)
- MTHFR (methylenetetrahydrofolate reductase)
- MYC (MYC proto-oncogene, bHLH transcription factor)
- MYCN (MYCN proto-oncogene, bHLH transcription factor)
- MYOCD (myocardin)
- NACC1 (nucleus accumbens associated 1)
- NCAM1 (neural cell adhesion molecule 1)
- NEWENTRY
- NFE2L2 (NFE2 like bZIP transcription factor 2)
- NFKB1 (nuclear factor kappa B subunit 1)
- NKD2 (NKD inhibitor of Wnt signaling pathway 2)
- PAX8 (paired box 8)
- PDGFRB (platelet derived growth factor receptor beta)
- PDPN (podoplanin)
- PGR (progesterone receptor)
- PHF1 (PHD finger protein 1)
- PIK3CA (phosphatidylinositol-4,5-bisphosphate 3-kinase catalytic subunit alpha)
- PLAU (plasminogen activator, urokinase)
- PLAUR (plasminogen activator, urokinase receptor)
- PRKCZ (protein kinase C zeta)
- PROM1 (prominin 1)
- PTEN (phosphatase and tensin homolog)
- PTTG1 (PTTG1 regulator of sister chromatid separation, securin)
- RASSF1 (Ras association domain family member 1)
- RBL2 (RB transcriptional corepressor like 2)
- RICTOR (RPTOR independent companion of MTOR complex 2)
- ROR2 (ROR family WNT receptor 2)
- SALL2 (spalt like transcription factor 2)
- SERPINE1 (serpin family E member 1)
- SFN (stratifin)
- SIRT1 (sirtuin 1)
- SKP2 (S-phase kinase associated protein 2)
- SMARCB1 (SWI/SNF related BAF chromatin remodeling complex subunit B1)
- SNAI1 (snail family transcriptional repressor 1)
- SNAI2 (snail family transcriptional repressor 2)
- SP3 (Sp3 transcription factor)
- SS18 (SS18 subunit of BAF chromatin remodeling complex)
- SSX1 (SSX family member 1)
- STK3 (serine/threonine kinase 3)
- STK4 (serine/threonine kinase 4)
- TAGLN (transgelin)
- TERT (telomerase reverse transcriptase)
- TFE3 (transcription factor binding to IGHM enhancer 3)
- TGFB1 (transforming growth factor beta 1)
- TLE1 (TLE family member 1, transcriptional corepressor)
- TNFAIP2 (TNF alpha induced protein 2)
- TOP2A (DNA topoisomerase II alpha)
- TP53 (tumor protein p53)
- TP63 (tumor protein p63)
- TRIO (trio Rho guanine nucleotide exchange factor)
- TUSC2 (tumor suppressor 2, mitochondrial calcium regulator)
- VEGFC (vascular endothelial growth factor C)
- VGLL3 (vestigial like family member 3)
- WRN (WRN RecQ like helicase)
- WT1 (WT1 transcription factor)
- YAP1 (Yes1 associated transcriptional regulator)
- YWHAE (tyrosine 3-monooxygenase/tryptophan 5-monooxygenase activation protein epsilon)
- YWHAQ (tyrosine 3-monooxygenase/tryptophan 5-monooxygenase activation protein theta)
